CTB-12A17.3
Homo sapiens, miEAA, NPInter mature

microRNAs (40):
hsa-miR-125a-3p, hsa-miR-125b-5p, hsa-miR-1271-3p, hsa-miR-129-2-3p, hsa-miR-129-5p, hsa-miR-134-5p, hsa-miR-136-3p, hsa-miR-141-3p, hsa-miR-142-3p, hsa-miR-149-3p, hsa-miR-196b-3p, hsa-miR-200a-5p, hsa-miR-204-3p, hsa-miR-22-3p, hsa-miR-29b-2-5p, hsa-miR-30e-3p, hsa-miR-3118, hsa-miR-326, hsa-miR-330-3p, hsa-miR-331-3p, hsa-miR-335-3p, hsa-miR-33a-3p, hsa-miR-33b-3p, hsa-miR-340-5p, hsa-miR-346,
hsa-miR-382-5p, hsa-miR-423-5p, hsa-miR-4319, hsa-miR-4458, hsa-miR-485-3p, hsa-miR-491-3p, hsa-miR-495-3p, hsa-miR-5590-3p, hsa-miR-5688, hsa-miR-582-3p, hsa-miR-665, hsa-miR-6835-3p, hsa-miR-6866-3p, hsa-miR-6884-5p, hsa-miR-874-3p
